# UGGCUCU

Organism: Gallus gallus
Source: miEAA, miRBase Seed family mature

microRNAs (2):
- gga-miR-1749-3p
- gga-miR-1741
